Organism: Homo sapiens
Source: Harmonizome dataset GO Biological Process Annotations 2015
Set type: biological process

Genes (431):
ABL1, ADCYAP1, AK1, ALOX15B, ANAPC1, ANAPC10, ANAPC11, ANAPC2, ANAPC4, ANAPC5, ANAPC7, APBB1, APBB2, APC, ATF2, ATM, AURKA, AURKAIP1, AURKB, BARD1, BCL2, BCL2L1, BLM, BMP2, BMP4,
BMP7, BRCA1, BRD7, BRINP1, BRINP2, BRINP3, BTG3, BTG4, BUB1, BUB1B, BUB3, C10orf90, CAB39, CAB39L, CALR, CASP2, CASP3, CCNA2, CCND1, CCNF, CCNG1, CCNK, CDC123, CDC16, CDC20,
CDC23, CDC26, CDC27, CDC5L, CDC73, CDK1, CDK2, CDK4, CDK5, CDK5RAP1, CDK5RAP2, CDK5RAP3, CDK6, CDK7, CDK9, CDKN1A, CDKN1B, CDKN1C, CDKN2A, CDKN2B, CDKN2C, CDKN2D, CDKN3, CEBPA, CENPF,
CGREF1, CGRRF1, CHEK1, CHEK2, CHFR, CHMP2A, CHMP4C, CLSPN, COP1, CRADD, CSNK2A1, CSNK2A2, CTDSP1, CTDSP2, CTDSPL, CTNNB1, CUL1, CUL2, CUL3, CUL4A, CUL5, CXCL8, DAB2IP, DACT1, DDIAS,
DDIT3, DDX39B, DHCR24, DLG1, DMRT1, DST, DUSP1, E2F7, E2F8, E4F1, EGFR, EIF4G2, ERN1, ERN2, ESPL1, EZH2, FAP, FASTKD4, FBXO31, FBXO43, FBXO5, FBXO7, FBXW7, FGF10, FGFR2,
FGFR3, FHL1, FOXC1, FOXN3, FOXO4, FYRD1, FZD3, GADD45A, GADD45GIP1, GAS1, GAS2, GAS2L1, GAS2L2, GAS2L3, GAS6, GAS7, GATA3, GIGYF2, GML, GMNN, GPER1, GPR15LG, GTSE1, HASPIN, HBP1,
HDAC1, HDAC2, HDAC3, HEPACAM, HEXIM1, HEXIM2, HHEX, HMGA2, HMGN5, HORMAD1, HPGD, HRAS, HTRA2, HUS1, HUS1B, IER3, IFNG, IFNW1, IL12A, IL12B, ILK, INCA1, ING4, INHA, INHBA,
INTS3, IRF1, IRF6, JADE1, JMY, KANK2, KAT2B, KHDRBS1, KIF20B, KLHL22, KLLN, KMT2E, KNTC1, LATS1, LATS2, LIF, LILRB1, MACF1, MACROH2A1, MAD1L1, MAD2L1, MAD2L1BP, MAD2L2, MAGI2, MAP2K1,
MAP2K6, MAP3K20, MAPK12, MBD4, MCPH1, MDC1, MDM2, MDM4, MEN1, MFN2, MIF, MLF1, MLXIPL, MOS, MRE11, MSH2, MTBP, MUC1, MYC, MYO16, MYOCD, NABP1, NABP2, NACC2, NAE1,
NANOS2, NBN, NEK11, NGF, NGFR, NKX3-1, NLE1, NME6, NOTCH2, NPM1, NPPC, NPR2, NR2F2, NUBP1, NUPR1, OSM, OVOL1, PA2G4, PDCD4, PHOX2B, PIDD1, PKD1, PKD2, PLAAT3, PLAGL1,
PLK1, PLK2, PLK3, PML, PNPT1, PPM1A, PPM1G, PPP1R13B, PPP1R15A, PPP1R9B, PRCC, PRDM4, PRKAA1, PRKAA2, PRKAB1, PRKAB2, PRKACB, PRKAG1, PRKAG2, PRKAG3, PRKAR1A, PRKDC, PRMT2, PRNP, PRPF19,
PSMA1, PSMA2, PSMA3, PSMA4, PSMA5, PSMA6, PSMA7, PSMA8, PSMB1, PSMB10, PSMB11, PSMB2, PSMB3, PSMB4, PSMB5, PSMB6, PSMB7, PSMB8, PSMB9, PSMC1, PSMC2, PSMC3, PSMC4, PSMC5, PSMC6,
PSMD1, PSMD10, PSMD11, PSMD12, PSMD13, PSMD14, PSMD2, PSMD3, PSMD4, PSMD5, PSMD6, PSMD7, PSMD8, PSMD9, PSME1, PSME2, PSME3, PSME4, PSMF1, PSMG2, PTEN, PTGS2, PTPN3, PTPRK, RAD1,
RAD17, RAD9A, RASSF1, RB1, RFWD3, RGCC, RHEB, RHOB, RNF167, RPA2, RPRM, RPS27A, RPS27L, RPS6, RPS6KA2, RPTOR, RUNX3, SART1, SCRIB, SESN1, SETMAR, SGSM3, SIPA1, SKIL, SLFN11,
SMAD3, SMARCA4, SMC1A, SMC3, SOX11, SOX2, SOX4, STAG2, STIL, STK11, STRA8, STRADA, STRADB, SUSD2, SYF2, TAF6, TAOK3, TCF7L2, TERF1, TERF2, TEX14, TFAP4, TGFB1, TGFB2, TGFBR1,
THAP5, THBS1, THOC1, THOC5, TICRR, TIMP2, TIPIN, TMEM67, TNFAIP3, TOM1L1, TOM1L2, TOP2A, TOP2B, TP53, TP53BP2, TP53INP1, TP63, TP73, TPR, TRIAP1, TRIM35, TRIM37, TRRAP, TSC1, TSC2,
TSG101, TSPYL2, TTK, UBA52, UBB, UBC, UBE2C, UBE2D1, UBE2E1, UHMK1, USP17L2, USP47, VASH1, VPS4A, WAPL, WDR6, WEE2, WNT10B, WNT9A, XPC, ZBTB17, ZFHX3, ZFYVE19, ZNF207, ZNF268,
ZNF655, ZNF830, ZNHIT1, ZW10, ZWILCH, ZWINT

Gene list: negative regulation of cell cycle
Any process that stops, prevents or reduces the rate or extent of progression through the cell cycle. (Gene Ontology, GO_0045786)
Link: http://amigo.geneontology.org/amigo/term/GO:0045786
